NONMMUG028289
Mus musculus, miEAA, NPInter mature

microRNAs (2):
- mmu-miR-133c
- mmu-miR-133b-3p
